# familial erythrocytosis 3

Organism: Drosophila melanogaster
Source: Alliance of Genome Resources disease annotations
Evidence codes: IEA electronic annotation

A primary polycythemia that has material basis in heterozygous mutation in the EGLN1 gene on chromosome 1q42.

Associated genes (1):
- Hph (HIF prolyl hydroxylase): implicated via orthology, IEA based on EGLN1 (Hsa)

Identifier: DOID:0080338
Synonyms: ECYT3; EGLN1-RELATED CONDITION; GLRA2-RELATED CONDITION
Parent terms: is a autosomal dominant disease; is a primary polycythemia
